ZNF354C (zinc finger protein 354C)
Homo sapiens, ChEA3 tissue library, fibroblast

Content: genes co-expressed with the factor in samples of this tissue

Co-expressed genes (300):
SMCHD1, MSH6, ZNF699, RLIM, LRPPRC, MSH2, RP11-73B8.2, PANK3, ICE1, DYRK1A, ARFGEF2, RP11-281O15.7, ZFP30, ESCO2, DHRS2, ZNF730, ZNF723, H1-2, MED13, DDX6, ZNF479, RANBP2, OR7H1P, TASOR2, DIDO1,
DMXL2, FTCD, OR7E19P, LIFR, BNIP3P30, KLHL11, FBXW11, H1-4, PPP4R2, SP3, SLC9A3P2, WAPL, SFTA3, AACSP1, NUFIP2, DEK, NUCKS1, TRIP12, TCFL5, ATP11B, NCKAP1, ADNP2, CEP192, ZNF733P, VN1R88P,
RNMT, LSM14B, ZNF727, TRIO, ANAPC1, BACH1, TRAPPC10, SMAD4, PURB, RC3H2, SETX, STRN, CERS6, CEP120, UHMK1, FRG2EP, ZNF841, MIB1, CANX, PDS5A, AC007325.3, AC023491.1, MCFD2, SMG1P1, TAOK1,
USP37, ZNF492, ZNF679, OR2L13, NUP155, BNIP3P35, ADARB1, FIGNL1, TMX4, H2BC18, HLTF, MRPS30, MEIOB, AFF4, H2AZ2, CLPTM1L, ZDHHC20, CLTC, YES1, FOXN2, H1-5, SLF2, C1QL4, ZNF676, CDK12,
NKX2-1, MAPK9, H1-3, ZNF607, PRKCE, ZNF460, PAWR, SKP2, TOPBP1, BCHE, NUP153, TMPO, SIRPAP1, FEM1B, H2AC19, PREPL, CCDC144NL, H2AC13, MPP7, AHCTF1, TMEM203, ZNF542P, ZSCAN29, GMCL2, BTAF1,
HECTD1, XPO1, H2AC11, DPY19L1, TCF20, MATR3, ZNF736, LNPEP, PARG, RBM15, AC002310.11, AC004004.2, ATG2B, NCOA3, ZNF718, HDLBP, H2BC8, DDX17, UBTFL3, BLTP1, HNRNPU, PCLO, EIF3B, DHX15, MIER3,
RALGAPB, PRKDC, THAP12P8, UBA2, DHX40, BRWD1, PPM1B, ZNF849P, SPAG9, AKAP11, RP11-155G14.1, LMBRD2, SMPD4, OPA1, BNIP3P31, BIRC6, SMG1, CHD8, PSG9, MRGBP, ATP13A3, SEC23A, RPL36AP55, NSD1, RIF1,
MARK2P11, PRKAA1, TNKS2, PLCG2, CHD6, SP4, CHSY1, ETF1, DMXL1, TRPC1, HSPA13, EIF4B, ZFYVE9, NRIP1, HERC1, RP11-601I15.1, RBM27, YWHAG, SENP6, GNA13, RNF169, RFC1, RLF, H3C8, SACS,
MCM3AP, THADA, TLK2, RP11-417N10.5, RBM12B, RPL19P13, DMAP1, ZDBF2, BDP1, H2BC27P, KRT18P26, DNAJC5, H2BC5, RBM12, ZNF729, PPP4R1, WDFY3, SMG1P3, ACAP2, OSBPL8, WWC3, CDKN1B, RAB3GAP2, KBTBD11, TNPO1,
LMNB2, XPOT, ATM, SCRN1, H3C3, CAND1, IPO7, APPL1, ATP5PDP3, CTD-2561J22.2, RALGAPA1, H3C10, GID8, PABPC1P9, WDR74, KIF11, CTC-550B14.1, RPL13P6, HSPA9, H2BC9, SLFN11, LMNB1, ARPP19, RAD23B, MCMBP,
BTBD1, CUL3, STAG1, LTN1, ZNF582, RP11-402L1.12, MEX3D, PHF3, PPP1CC, DOCK9, RP11-72H11.1, DNAJC13, UBR5, RP11-561N12.2, TM9SF3, YTHDC1, NAA50, MED13L, GTF2I, ZNF98, RP11-451H23.1, ARL5B, H2BC21, EGLN1, RPRD1B,
CEP350, AGPS, CH17-53B9.2, PRP4K, WRNIP1, DHX9, DCAF17, MTMR12, TEX19, CAB39, ZMYM2, KNTC1, COL5A2, PIK3CA, NR1D2, CCDC14, USP32, TOP2A, ZNF714, KLHL15, CCDC93, CREBZF, CTNNB1, TTI1, H3C7
